Organism: Homo sapiens
Source: Harmonizome dataset HMDB Metabolites of Enzymes
Set type: metabolite
Association: protein-metabolite associations by manual literature curation
Measurement: association by literature curation

Genes (34):
CEL APOC3 LIPG PNLIP MOGAT2 LPL CPT1A MOGAT1 MTTP DGAT1 CPT1B APOA1 PNLIPRP1 MGLL DGAT2 CD36 APOA4 PNLIPRP2 LIPC APOA5 APOB P4HB LIPF SLC27A1 PNPLA3
MOGAT3 PLB1 PNPLA4 APOE CPT2 LIPE LIPA CES1 CETP

Gene set: TG(22:5(4Z,7Z,10Z,13Z,16Z)/22:6(4Z,7Z,10Z,13Z,16Z,19Z)/18:3(9Z,12Z,15Z))
Link: http://www.hmdb.ca/metabolites/HMDB55134
